microRNA set: CBY1
Species: Homo sapiens
Database: miEAA, miRTarBase mature

microRNAs (34):
- hsa-miR-3907
- hsa-miR-4671-3p
- hsa-miR-3666
- hsa-miR-548n
- hsa-miR-142-3p
- hsa-miR-6833-5p
- hsa-miR-130a-3p
- hsa-miR-138-5p
- hsa-miR-3202
- hsa-miR-30c-5p
- hsa-miR-3143
- hsa-miR-3190-3p
- hsa-miR-562
- hsa-miR-636
- hsa-miR-548q
- hsa-miR-4752
- hsa-miR-26b-5p
- hsa-miR-301b-3p
- hsa-miR-4255
- hsa-miR-19a-3p
- hsa-miR-6870-3p
- hsa-miR-1244
- hsa-miR-4295
- hsa-miR-301a-3p
- hsa-miR-6829-5p
- hsa-miR-548c-3p
- hsa-miR-302c-5p
- hsa-miR-4533
- hsa-miR-19b-3p
- hsa-miR-6743-3p
- hsa-miR-454-3p
- hsa-miR-4327
- hsa-miR-3658
- hsa-miR-130b-3p
